Set: MP_RETICULOCYTOPENIA
Species: Mus musculus
Database: MSigDB 2026.2.Mm, Mammalian Phenotype Ontology
Description: decrease in the normal number of circulating reticulocytes
Exact source: MP:0008941

Members (9):
- Pura (purine rich element binding protein A)
- Npm1 (nucleophosmin 1)
- Cdk5rap2 (CDK5 regulatory subunit associated protein 2)
- Slc4a1 (solute carrier family 4 (anion exchanger), member 1)
- Mfsd2b (MFSD2 lysolipid transporter B, sphingolipid)
- Ikzf1 (IKAROS family zinc finger 1)
- Pbx4 (pre B cell leukemia homeobox 4)
- Rps19 (ribosomal protein S19)
- Flvcr1 (feline leukemia virus subgroup C cellular receptor 1)
